Organism: Homo sapiens
Source: Rat Genome Database disease ontology annotations
Evidence codes: IAGP association of genotype and phenotype

Genes annotated directly (1):
- CUX2 (cut like homeobox 2): IAGP from ClinVar; IAGP from OMIM; IAGP from ClinVar PMID:25363760; 2 more

Disease: developmental and epileptic encephalopathy 67
A developmental and epileptic encephalopathy characterized by onset in the first months of lifes of seizures, global developmental delay with impaired motor and intellectual development, poor or absent speech, movement disorders, and stereotypic or autistic behavior that has material basis in heterozygous mutation in the CUX2 gene on chromosome 12q24.11-q24.12.
Identifier: DOID:0112203
Synonyms: CUX2-related condition; DEE67; early infantile epileptic encephalopathy 67; EIEE67
Parent terms: is a early infantile epileptic encephalopathy; is a autosomal dominant disease; is a developmental and epileptic encephalopathy
